Set: VCAP
Species: Homo sapiens
Database: Harmonizome dataset DepMap CRISPR Gene Dependency
Link: https://depmap.org/portal/cell_line/ACH-000115
Set type: cell line
Association: gene-cell line associations by sensitivity of cell line to gene knockdown
Measurement: relative cell proliferation

Genes (1221):
SIM2, HSD17B8, SLC16A10, PLAAT4, HOXB13, IQGAP2, HSD17B2, ECPAS, ERG, NSG2, RAB8B, PBXIP1, FKBP4, PPM1K, ANKRD10, RAB20, KDELR1, RANBP10, N4BP3, FLAD1, TMTC4, NAA60, LIMCH1, SLC6A11, TEX29,
HLA-F, BSPRY, ADM, COL4A1, CASZ1, SIGLEC12, SCOC, MYT1, GRM4, MAMDC4, PELI3, SAC3D1, FAM114A1, GATA2, FPR3, SPMIP2, TTLL10, SPATS2, ID4, FAM53A, ATG2A, MMP28, BCOR, NUDT22, SORBS2,
NDRG1, CCR5, TCF20, FAM117B, FRMD8, ARID5B, IL17RE, ITPR3, PHF21A, FYRD1, C6orf141, STAB2, SHPK, SLC5A4, HGSNAT, BATF2, CST9L, CCL5, NKX3-1, TRAM1, ECEL1, KLF4, ING1, H4C13, NRXN2,
CDK15, BPNT2, BCAM, CCDC71, NACC2, PHLDB1, AP5Z1, NTSR2, PRDM14, NAXD, ZNF350, TRIM27, EPHA4, PLCB3, C11orf24, CPTP, RGMB, PRDX5, RBM47, KLF15, THRA, INO80E, GPAT4, POLD4, GRK6,
AR, SPATA2, ACTBL2, CCL3L3, TLE3, TNK2, LRIG1, ACTL8, ZNF462, SSC5D, CLIC3, INO80D, SPACA7, MMP11, CFAP65, KCNN2, CD248, SOWAHB, LONRF1, NCOA2, DRC11, S100Z, TCIRG1, ZSCAN5A, CCRL2,
CDHR2, HACL1, GATAD2B, TTLL12, UNC93A, EYA1, PTBP3, CCDC8, CDYL2, FAM110B, CDKN2A, RIPPLY3, GARRE1, ZBTB7B, ZXDA, MAML3, ZMYM2, HOXB3, DRC5, TMEM179, WIZ, SNX5, CLDN25, SLC6A20, TBX3,
LMNB2, PCDHA3, APOE, C1orf226, PRKD2, PRKCZ, ATF7IP, ORAI2, SYNGR4, PLAAT5, CDKAL1, UBE2QL1, PITPNM1, APOBEC3H, CNTFR, GYS1, STUM, SUSD5, SYT12, RUFY1, GPR179, PRSS37, LSP1, ST3GAL2, GIT1,
CXXC5, PHKG2, C5orf47, FCN1, ANKK1, PHF13, NFKBIA, S100A3, KBTBD2, PROCR, BCL7A, ZNF775, SIAE, C11orf87, TTC23L, TSPO, AP5B1, LOXL4, PLPP3, NECAP2, R3HCC1L, CTAGE1, GJA4, MID1, MAP1LC3A,
VIM, TULP3, RAB32, HABP2, PYGO2, GAS2L2, PCGF1, UBASH3B, PCDHGC5, FOXA1, ZKSCAN4, FAM53C, FBXO22, SIPA1, CAPN2, TXLNG, MAP4K2, SLITRK2, GPR135, LRFN4, TMEM65, ZNF165, KCNG2, MAB21L4, TNFSF13B,
PHRF1, GGCT, FBLN5, OR2B6, OR52N5, MRS2, AIG1, ZBTB10, RIMBP3, REEP2, NEDD9, THAP3, ZNF445, MTTP, RHAG, HDIP1, APH1B, ACVR2A, CARD14, TMEM201, GIMAP1, MRAS, KLRF1, MYDGF, METTL25,
NEK8, ZNF491, MLN, REPIN1, HELT, DUSP7, LRRC8D, ATP8B3, CCDC136, PTS, PMM1, POMT1, DMRT3, DMP1, PDE3A, ABCG2, CDC25C, CCDC27, DAAM2, LETM2, CCDC88B, KIF21B, ADD2, JAKMIP3, ARNT,
CRX, CCL14, RIN1, ASAP3, NAA40, RGS14, MADCAM1, MLLT3, FOXL2, PYGM, SS18L1, PCDHGA12, YY2, KLK2, TAS2R4, CSTF2, ANO6, CASKIN2, NFIB, SNX8, SCNN1D, ITGA8, ETFA, STXBP5L, TFAP2C,
SHTN1, AGO1, FUT2, GRHL2, MGAT3, C3orf18, CCDC15, KDM2B, ESPNL, RGS11, GCG, C17orf75, CRISP2, PHF11, CAMKK1, SNCG, SP140, HK3, DFFB, ACSM4, RTL10, CLCF1, HNRNPA0, SHE, APBB2,
PLPP7, TMEM245, CTF1, FBXO28, ANPEP, TMEM151B, USP3, PCMTD1, SFT2D1, PPP2R5B, RTL8B, CDCA7, RHOD, KCNH6, ST3GAL1, ATXN2, CARNS1, FZD10, PLD2, BFSP2, COL4A2, ZNF408, AMH, MTMR6, SLFN12,
LINGO2, ZNF653, DYNLT4, AP3S2, PLEKHG5, NGB, GABRP, RING1, RAB30, H3C10, DDO, IVL, ANKRD17, KHDRBS3, RIDA, OTULIN, NAB2, ZNF704, KCNK17, DNAJC1, ATXN7, NAT9, BRINP1, AOC3, PIAS1,
WNT8B, MED13L, CEP104, RASGEF1C, HSPB1, TRAF4, CERCAM, BMP2, C1orf174, ARRDC2, OR11L1, UBR3, OR51D1, FBXW4, MUC5B, CNTN2, FYN, ZSCAN16, THUMPD2, TMEM134, SH2B1, CST6, OBSL1, MYPOP, HEXIM2,
TSPEAR, DIAPH1, NGFR, ZNF644, GNAT1, GFPT2, ACOT4, VEGFB, PODNL1, WASF1, KCNN3, IGSF5, RAD54L2, CRISP1, SNX24, SMYD2, LGALS12, FAM194C, MIP, SUPT7L, LPL, ART4, MUC12, ZNF777, NSMAF,
PITPNA, ZKSCAN8, LGALS3, ETFB, CDK5, AGRN, DRC3, VTI1A, SATL1, ARHGAP32, CYP2A6, RTN3, CIART, BCORL1, IL12RB1, PLPP2, FARP1, ARNT2, TCEA2, JAG2, EHBP1, RUFY3, SULT4A1, LRIT1, AK8,
SPIN1, SPSB2, MIA3, ZMIZ2, ZNF324B, FAM78A, LINGO3, POLN, OSGIN1, KLKB1, BMP15, RASL11A, CRP, DOC2A, ADPRH, ZDBF2, ISLR, CFDP1, PIRT, MFGE8, TMEM268, GRIK1, MB21D2, ULK1, ACSL1,
ABHD13, PKDCC, SYNRG, KRT18, SLC35F2, KCNT1, GAL3ST2, PCMT1, CATSPER1, SDF2L1, NSD1, NT5DC2, OR6C2, CPEB1, WDR17, NKAPL, TMEM200C, CTNS, CABLES1, SPTBN2, P2RX6, VEGFA, SLC5A2, FOXR2, LMNB1,
NSMF, OR7C2, KIFAP3, DDAH2, MASP2, SSH2, HLA-A, PCDH8, CLIP2, SAA4, LIN28A, GZMA, SAP30, KRT74, CDH8, LILRA2, GALNT11, C1QTNF1, MBP, RGMA, SLC17A2, CTSF, PRR12, TMEM45B, CHRNA10,
ANKS4B, TSPAN3, CA6, SERPINF1, PI4K2B, CPD, SRD5A1, HSD17B11, ACAD10, KRTAP11-1, PKP1, TMEM120B, ZRANB1, ABHD15, ATP11B, TENM1, MBD3, DMRT1, ZNF841, ELOA, ZFPL1, ZNF410, GGT7, DUSP8, GALNT8,
GP9, PCDHGA10, MTSS2, MBD5, GDPD4, AMDHD2, KCNK7, ABHD14A, TOR1B, DHRS3, PRODH, SKOR1, CNIH2, NAALADL1, FAM20A, IGSF21, AQP2, JPT2, CRAMP1, RHOBTB3, JPT1, CHCHD10, KCNJ11, PGM1, GABBR1,
DAZAP1, VAV2, AVP, AEBP1, GIMAP2, SLC9C2, NCEH1, DNAJC16, CGRRF1, ZZEF1, PABIR3, ZNF317, LAPTM4A, SLC35E2B, RTL9, CRHR2, CRABP1, GPR18, SMOC2, CX3CL1, STAG1, BEGAIN, CDKN2B, RGR, DUSP14,
IZUMO1, SELENOW, SKI, RTP4, ZNF662, WNT5A, ULBP1, GSTP1, ALG5, BROX, KCNA7, CTSH, PCDHA6, KRT86, PRR7, DVL2, PTAFR, SPAG4, BTN2A2, SNX30, GLRA1, RFXAP, SGSM1, CPA2, ZNF442,
NXPH3, LIFR, INPP5B, APC, PNPLA3, TMEM250, HNF1B, FLRT1, FURIN, TRIM63, ROS1, SLC29A1, RDM1, AKAP1, DPP7, NUDT3, IFT54, GPR157, ATG12, SCAF8, LAX1, CORO6, HOXC10, KMT5B, PTGIR,
HOXC11, MAP7, SLC15A1, ALDH3B2, TMIGD1, KCNK4, DBN1, HELZ2, POPDC3, SPSB3, CCT6B, RHBDL1, CCDC85B, ACTL7B, PCDHGB3, H4C7, MOB2, GBGT1, ZBED3, ANHX, DISP3, DHRS9, ACAD8, MIPOL1, TBC1D10C,
FNDC3A, AGXT2, CTSD, UNC45B, OGG1, EIF4E1B, SLC25A47, MTCP1, NLRP13, RP2, ALLC, DOK7, TRIM38, MEMO1, CITED2, RBP5, POTEE, RPRD2, SDC4, KRTAP5-2, LOXL1, ATP6V1G2, MYO19, CDH19, CXCL10,
DVL1, ADNP, CBARP, PTGR1, DIDO1, HSD17B14, TEKT2, POMGNT2, HEBP2, BTD, ZIC3, SLC35G3, TTLL4, AK7, TMLHE, SNX27, ARC, LMAN2, CYP4F11, H1-3, SARDH, CDA, ART3, ADAP2, PLAA,
OR1E1, XPO6, ZNF200, ATP1A4, SERTAD2, ZNF8, MEGF10, CARHSP1, MED13, OR10Z1, ADAMTS2, ASTE1, FMO4, OR13H1, PKD2L1, PIR, OR51A4, OR56A1, EFEMP2, PHETA2, H3C4, TNFRSF9, ENPP1, HR, MARCHF7,
OR1D5, GALNT2, DBNL, ZNF629, DNAAF6, UCN, ZNF470, CCDC166, MAP3K11, TMUB1, P2RX1, RAP2A, NECAB3, C6orf89, GP6, GNG13, KPNA2, SLC29A2, CNIH4, PRDM12, ZBTB42, C1orf74, CBX1, IKZF4, GARIN6,
CAMK2N2, APOA1, ZNF625, SYNPO, NACAD, DNAJB11, ENOX2, TTC3, TRAK1, CARMIL3, PLEKHA5, CYP3A4, KCNA1, GAS2, CLDN4, ZFP62, ANXA9, ZNF606, DPY19L4, ERF, RIPOR1, MLIP, DNAJB8, IFIT1, TACSTD2,
DGKG, SLC22A3, PROCA1, SHISAL1, RHOBTB2, LTAP1, F2RL3, INSL3, DEDD, EPN3, C1QTNF8, PMFBP1, ASB5, TPSAB1, TMEM81, CLDN8, RNF207, BRD3, MORN3, SOX7, C1QTNF6, ASPSCR1, TCF7L1, AP3B2, ZNF195,
OR2AG1, OR10H5, OAZ2, NAP1L5, LCN6, COL6A6, SPAG1, RASGRP2, LDLRAD3, ZNF79, EVL, SMIM29, C12orf56, NBEA, ANP32A, FASTK, JAK3, SYPL1, RCC2, ANKRD33B, UBAP2L, ZFP57, MACROH2A1, BRMS1, OR56B4,
TRIM65, MIER3, DRAM1, PAX1, ADAMTS4, PSPC1, FBXO2, ZNF333, ADORA2A, ZDHHC23, H3C7, GARIN1A, DOCK9, NOL4L, PMEPA1, ABHD14B, FAM131B, KIF12, LZTS2, DNAH10, PKNOX2, LIN9, STKLD1, PHF20, TTC8,
FUNDC2, RD3, SOX1, GUSB, HOXD4, OR6P1, HOXC8, C7orf33, CAPN11, CDKN3, PCDHB12, ETFDH, ASB9, HOXA4, EIF4ENIF1, BPIFB3, ITGA10, SMAD9, HPX, FLG2, IRS2, CIMIP2C, MYO18A, SMIM13, IL5RA,
TPBG, FLG, ARHGAP6, OAZ3, TBX10, DCDC2, RUBCNL, DPP8, ST3GAL5, IP6K3, NRXN3, RDH13, KCNN1, CDC42SE1, CLIC4, FEM1B, CHD5, RABAC1, TLR7, TEPSIN, RXRA, FHIP1B, GLMP, ALDH5A1, SEPTIN3,
MMAB, TADA2B, HECTD1, ISX, PDE8A, ANO10, CBR4, CCDC73, CACNA1I, PYCR1, ADRA1A, AMPD3, MPV17L, SNX15, NBEAL1, P4HA1, OR5AU1, TRIM61, LRATD1, IL15RA, CYP4F3, PCDHGA11, TGIF2LX, EHBP1L1, KDM5C,
GNAL, TADA1, TBC1D1, MYO1G, BDKRB1, TFAP2E, CHTOP, C20orf141, ZMYM4, PLD4, HS6ST3, RCOR2, SERPINI1, KCNQ3, C21orf140, ABHD16A, QRFPR, SLC17A3, IFT70A, WWC2, SLC8A2, CRISP3, SLC13A5, VWF, DCK,
EIF1B, CNGA2, SCAF1, CCDC85C, EPCAM, TMSB4X, ALPI, ARMCX5, ART1, USP15, SLC18B1, IL27RA, SIAH1, RBM20, TMPPE, CYP27C1, RBM12, ANKS1B, CAND2, KRTAP12-2, PTGR3, RTBDN, HSDL2, RAB11FIP4, SIGMAR1,
BLTP3A, ZNF696, SPAG6, CDK19, C19orf67, CLDND2, DNAJB6, OMG, MME, ERVFRD-1, SLC16A9, SDC1, CELF3, DPP10, LYSMD1, CPXM1, SPACA3, PC, MYO1D, URGCP, CADM1, GPRC6A, SLC7A3, FAM219A, SNX10,
INSYN1, SPINDOC, OR51B4, MAGEB2, STK31, KRABD5, UGT1A8, LIPC, GUCY1A1, FAM184B, PKN3, CYP4A22, SLC5A6, KIAA0930, AGTRAP, TPM4, CREB3L4, MAGED2, DUSP18, FAAP20, LUC7L2, C1orf159, SLC39A8, SLC13A1, WASL,
LARGE1, PCGF5, OSGEPL1, SLC35G1, ARHGAP23, ARHGEF10L, BOC, MRI1, BLID, COPS9, PRR32, KCNJ5, CDC42SE2, TPD52, JPH4, BSN, GGA2, ACE2, GOLGA6B, RASAL2, OSTM1, FABP12, LINGO1, E2F3, AFTPH,
PLOD3, TULP2, SHPRH, KLHL33, SHROOM4, MATR3, MAN2B2, SLC18A3, CA1, TNNI2, DNAH1, FAM89B, PAX4, MYOZ3, SEC61A2, PLIN3, MPZL3, KLHL3, ATG4A, TMEM86A, TAPBP, CIMIP2A, TRIM29, GPR153, N4BP2,
ARFGEF3, ASAP2, FHIP1A, THEM6, SENP8, ADH7, GPR132, KMT2A, NCAM2, ZNF688, DENND5A, IGF1R, STXBP5, NUDT1, PHLPP1, TMEM26, UBLCP1, TRPM4, TMEM106C, STAG2, PPEF2, ARHGAP44, TMEFF2, CEACAM16, KLK15,
TOGARAM2, CELA1, DNAJC4, CD164, TAF5L, CCDC62, KIRREL3, PPM1H, FRMPD4, CBS, SAP130, BBLN, APIP, LHFPL4, PTGIS, MEN1, BHMT, RAD23A, RIC3, KIF1C, OR10C1, TTC16, ZNF211, RIN3, TAS2R42,
H4C1, TAF15, ZNF687, TMEM181, BMP7, RNF111, TLR3, SH3KBP1, ANKRD28, CYSRT1, SLC66A3, SLC4A3, LCE3A, CCNP, VEPH1, KIAA0319, VSIG10L, LBP, GDNF, SLCO3A1, DTWD2, B3GNT1, TRAF3IP2, SPTSSB, ZFYVE28,
SLC9B2, ZNF428, MCU, RNF5, ADAMTSL5, ZGPAT, PIP4K2C, PACS2, CPS1, SULT2B1, GSDMD, TSPAN7, IL22RA1, DCD, MEGF6, RPS6KA4, RNF220, CEP131, USP18, OVCA2, MTX1, EPHX3, MAP4K1, ZNF282, TK1,
SMIM7, SSH3, ADAT1, OMP, SERPINB2, RAB4B, UCK1, RBP7, OTUB1, POGLUT2, CHPF2, FHIT, ZNF497, CSPG4, FSCN1, OR10J1, SV2C, PHF10, RAB11A, H1-2, C11orf68
